Gene set: regulation of transforming growth factor beta receptor signaling pathway (GO:0017015)
Species: Caenorhabditis elegans
Database: WormEnrichr library GO Biological Process GeneRIF Predicted zscore
Set type: genes predicted for the term from their co-expression with genes already linked to it

Genes (200):
F28E10.1, sipa-1, unc-64, dgk-5, mec-1, gpa-7, shl-1, gfrl-1, unc-77, lgc-50, T07F12.4, unc-13, camt-1, sem-4, H11E01.3, glb-24, slo-1, unc-14, unc-79, clip-1, npr-28, ida-1, nhr-40, unc-36, cpna-5,
lin-59, gbb-2, jip-1, xbx-5, sad-1, K05F1.6, cha-1, unc-73, nhr-88, atgp-1, unc-7, syd-1, mef-2, F21D12.3, ckk-1, lgc-39, nrsn-1, unc-41, F32B5.6, dmsr-1, unc-80, C26D10.6, slo-2, F46G10.2, pde-6,
gar-2, bug-1, clh-2, exc-7, pdfr-1, F32B5.7, mpz-1, F10E7.9, cab-1, F54E4.3, kcc-2, nfki-1, ptp-1, flp-19, unc-18, unc-2, inx-1, plc-1, ZC581.9, dlk-1, ilcr-1, pitp-1, let-756, trp-2, lin-2,
T12A7.2, aat-5, dgk-3, unc-9, nlp-8, kin-2, qui-1, ceh-18, lim-9, DH11.5, ncx-4, Y54G2A.26, kin-29, bam-2, unc-49, rbf-1, nep-26, hif-1, pde-3, T28D6.4, Y64G10A.7, sbt-1, abts-3, T28D6.5, marc-5,
mig-39, aex-3, rgs-6, W05F2.7, mgl-2, unc-104, dmsr-8, trk-1, egl-8, M02E1.1, ace-2, tpa-1, arrd-6, unc-43, snt-4, acy-1, mfsd-6, ckr-2, gbb-1, pdf-1, gpcp-1, ptp-3, kin-1, unc-1, H01G02.3,
unc-10, R05G6.10, saeg-1, klp-4, pef-1, acy-3, spv-1, unc-103, kvs-3, exp-2, atln-2, sma-9, daf-5, cccp-1, dop-5, ZK265.7, pde-4, rpy-1, egl-10, dgk-1, seb-3, jph-1, soc-2, rhgf-1, dop-2,
unc-53, F28C1.3, nhr-1, fbxl-1, egl-2, Y105C5A.15, frm-3, zfh-2, scd-2, cca-1, ptl-1, Y9C2UA.1, W06H8.6, lev-10, hda-4, H10E21.5, arcp-1, hlh-30, egl-19, K02A6.3, kcnl-1, tom-1, nep-11, fmil-1, nep-21,
nlg-1, nrx-1, dyn-1, frm-8, egl-44, pghm-1, tax-6, cest-19, T13H5.1, ist-1, jnk-1, cdka-1, tmc-1, nlp-14, olrn-1, cal-4, unc-58, dyc-1, T23F2.2, F54G2.1, nssp-70, pde-1, VM106R.1, exc-5, lin-14
